ORC5 (Saccharomyces cerevisiae): relations recorded in curated interaction databases

ORC5 interacts with CCR4 (BioGRID) [PMID 29158339]; CCT7 (IntAct) [PMID 19536198]; CDC21 (IntAct) [PMID 23851460]; CDC6 (IntAct/BioGRID) [PMID 7774008, 18647841, 22405012, 23603117, 23851460, 24234446 and 1 more]; DBF4 (BioGRID) [PMID 12441400]; HAT1 (IntAct/BioGRID) [PMID 16554755, 17880717]; LSM1 (BioGRID) [PMID 23222640]; MCM10 (BioGRID) [PMID 26719337]; MCM2 (IntAct/BioGRID) [PMID 9407030, 23603117, 23851460, 24234446]; MCM3 (IntAct) [PMID 23851460]; MCM5 (IntAct/BioGRID) [PMID 23603117, 23851460]; MCM6 (IntAct) [PMID 23851460]; MCM7 (IntAct) [PMID 23851460]; ORC1 (IntAct/BioGRID) [PMID 7585959, 11805826, 12110181, 16429126, 16554755, 17880717 and 7 more]; ORC2 (IntAct/BioGRID) [PMID 11168584, 11805826, 16429126, 16554755, 17107343, 17825065 and 7 more]; ORC3 (IntAct/BioGRID) [PMID 16429126, 16547092, 16554755, 17825065, 17880717, 18647841 and 3 more]; ORC4 (IntAct/BioGRID) [PMID 16429126, 16554755, 17107343, 17825065, 17880717, 18647841 and 4 more]; ORC6 (IntAct/BioGRID) [PMID 16429126, 16554755, 17825065, 17880717, 18006685, 18647841 and 2 more]; PAB1 (IntAct/BioGRID) [PMID 16429126]; SSA1 (IntAct) [PMID 19536198]; SSA2 (IntAct) [PMID 19536198].
ORC5 is in a complex with ORC1 (IntAct) [PMID 14681455]; ORC2 (IntAct) [PMID 14681455]; ORC3 (IntAct) [PMID 14681455]; ORC4 (IntAct) [PMID 14681455]; ORC6 (IntAct) [PMID 14681455].